Organism: Drosophila melanogaster
Source: Gene Ontology annotations
Aspect: cellular component
Evidence codes: IBA biological aspect of ancestor; IEA electronic annotation

Genes annotated directly (2):
- sl (small wing): is active in, IBA | located in, IEA
- Efa6 (Exchange factor for Arf 6): is active in, IBA

GO term: ruffle membrane
The portion of the plasma membrane surrounding a ruffle.
Identifier: GO:0032587
Parent terms: is a cell projection membrane; is a leading edge membrane; part of ruffle
